USP17L12 (Homo sapiens): relations recorded in curated interaction databases

USP17L12 interacts with RNF123 (BioGRID) [PMID 29676528].